Organism: Homo sapiens
Source: Harmonizome dataset GO Biological Process Annotations 2025
Set type: biological process
Association: gene-biological process associations from curated gene annotations
Measurement: association by literature curation

Genes (66):
RELA, HYAL2, BMP4, CYLD, BCL10, TNFSF15, GPER1, ACSL5, TNFSF10, CAV1, MADD, TGFBR1, PHIP, GSTP1, PARK7, LTA, PML, SP100, AGXT, RIPK1, THBS1, BCL2L14, FASLG, TLR4, TNFSF12,
TLR6, TNFSF14, LGALS3, STX4, NOL3, TNFSF11, FEM1B, FADD, AGTR2, TMC8, CD40LG, TRAF1, PKN2, DEPTOR, APP, LTBR, ITGAV, WWOX, ZMYND11, AREG, CFLAR, SLC6A4, SCG2, BIRC6, TANK,
ACVR1, BID, TCF7L2, IGF1, SIAH2, TNF, SRC, PSME3, TNFRSF12A, ITGA6, PYCARD, SH3RF1, LTB, DEDD2, PELI3, G0S2

Gene list: regulation of extrinsic apoptotic signaling pathway
Any process that modulates the frequency, rate or extent of extrinsic apoptotic signaling pathway. (Gene Ontology, GO_2001236)
Link: http://amigo.geneontology.org/amigo/term/GO:2001236
